# GOBP_L_CYSTEINE_CATABOLIC_PROCESS

Organism: Homo sapiens
Source: MSigDB 2026.2.Hs, GO biological process

L-cysteine catabolic process

Members (5):
ENSG00000274276, AGXT, CSAD, CDO1, CBS

Exact source: GO:0019448
